GO term: regulation of autophagy of mitochondrion
Species: Mus musculus
Database: Gene Ontology annotations
Description: Any process that modulates the frequency, rate or extent of mitochondrion degradation by an autophagic process.
Identifier: GO:1903146
Parent terms: is a regulation of autophagy
Regulates: regulates autophagy of mitochondrion
Child terms with annotated genes: regulation of mitophagy (47); negative regulation of autophagy of mitochondrion (11); positive regulation of autophagy of mitochondrion (30)
Aspect: biological process
Evidence codes: IEA electronic annotation

Genes annotated directly (1):
- Htra2 (HtrA serine peptidase 2): involved in, IEA

Further genes annotated to more specific terms (48):
- Adcy10 (adenylate cyclase 10)
- Ambra1 (autophagy/beclin 1 regulator 1)
- Atg7 (autophagy related 7)
- Atp5if1 (ATP synthase inhibitory factor subunit 1)
- Bnip3 (BCL2/adenovirus E1B interacting protein 3)
- Bnip3l (BCL2/adenovirus E1B interacting protein 3-like)
- Camkk2 (calcium/calmodulin-dependent protein kinase kinase 2, beta)
- Cdc37 (cell division cycle 37)
- Cers1 (ceramide synthase 1)
- Clec16a (C-type lectin domain family 16, member A)
- Cttn (cortactin)
- Dele1 (DAP3 binding cell death enhancer 1)
- Dnm1l (dynamin 1-like)
- Eif2ak1 (eukaryotic translation initiation factor 2 alpha kinase 1)
- Fbxl4 (F-box and leucine-rich repeat protein 4)
- Fbxo7 (F-box protein 7)
- Fbxw7 (F-box and WD-40 domain protein 7)
- Fkbp8 (FK506 binding protein 8)
- Gba1 (glucosylceramidase beta 1)
- Gsk3a (glycogen synthase kinase 3 alpha)
- Hdac6 (histone deacetylase 6)
- Hk2 (hexokinase 2)
- Htt (huntingtin)
- Huwe1 (HECT, UBA and WWE domain containing 1)
- Igtp (interferon gamma induced GTPase)
- Irgm1 (immunity-related GTPase family M member 1)
- Irgm2 (immunity-related GTPase family M member 2)
- Mul1 (mitochondrial ubiquitin ligase activator of NFKB 1)
- Nod2 (nucleotide-binding oligomerization domain containing 2)
- Oma1 (OMA1 zinc metallopeptidase)
- Parl (presenilin associated, rhomboid-like)
- Pink1 (PTEN induced putative kinase 1)
- Pptc7 (PTC7 protein phosphatase homolog)
- Prkn (parkin RBR E3 ubiquitin protein ligase)
- Rnf41 (ring finger protein 41)
- Slc25a4 (solute carrier family 25 (mitochondrial carrier, adenine nucleotide translocator), member 4)
- Slc25a5 (solute carrier family 25 (mitochondrial carrier, adenine nucleotide translocator), member 5)
- Srebf1 (sterol regulatory element binding transcription factor 1)
- Stub1 (STIP1 homology and U-Box containing protein 1)
- Tigar (Trp53 induced glycolysis regulatory phosphatase)
- Tomm7 (translocase of outer mitochondrial membrane 7)
- Trp53 (transformation related protein 53)
- Tspo (translocator protein)
- Ube2a (ubiquitin-conjugating enzyme E2A)
- Usp30 (ubiquitin specific peptidase 30)
- Vdac1 (voltage-dependent anion channel 1)
- Vps13c (vacuolar protein sorting 13C)
- Vps13d (vacuolar protein sorting 13D)
